Organism: Caenorhabditis elegans
Source: WormBase anatomy annotations

Genes expressed here (3):
- egl-18 (Putative transcription factor egl-18): WBPaper00004833
- hlh-1 (Myoblast determination protein 1 homolog): WBPaper00001358
- elt-6 (Transcription factor elt-6): WBPaper00004833

Structure: MSpapppaa
Embryonic cell of pedigree MSpapppaa
Identifier: WBbt:0006354
Parent terms: is a body wall muscle cell from MS lineage; is a embryonic cell; is a VMR
